Organism: Homo sapiens
Source: miEAA, miRTarBase mature

microRNAs (29):
hsa-miR-93-5p, hsa-miR-130b-3p, hsa-miR-20b-5p, hsa-miR-3133, hsa-miR-3666, hsa-miR-519b-3p, hsa-miR-17-5p, hsa-miR-548c-3p, hsa-miR-526b-3p, hsa-miR-4773, hsa-miR-548ah-5p, hsa-miR-19b-3p, hsa-miR-106b-5p, hsa-miR-4428, hsa-miR-454-3p, hsa-miR-301b-3p, hsa-miR-4708-3p, hsa-miR-130a-3p, hsa-miR-20a-5p, hsa-miR-301a-3p, hsa-miR-4796-3p, hsa-miR-770-5p, hsa-miR-519d-3p, hsa-miR-4712-5p, hsa-miR-519c-3p,
hsa-miR-519a-3p, hsa-miR-4295, hsa-miR-106a-5p, hsa-miR-3609

microRNA set: MAPRE3
